Lung EKVX BTO:0004077 EKVX NCI60
Homo sapiens, Enrichr library ProteomicsDB 2020

Set type: proteins with high abundance in a cell line or tissue by mass spectrometry
Resource: https://www.proteomicsdb.org/

Genes (227):
HYI, PRTFDC1, TUBGCP5, AHNAK2, STXBP4, TNRC6C, MB, KRT79, RBM4B, AS3MT, CPNE2, EVI5, USP40, SREBF2, ITFG2, TGM2, SNX14, BKGD, WDFY3, ADAT1, PPFIA1, IVL, LATS1, MSRB3, CTIF,
MAF1, ITPA, KANK2, PHF21A, PPP1R9A, BTF3L4, ZBTB2, FOXJ2, TXNDC17, TFPI2, PLS3, PEG10, NPAT, FPGT, CRIP1, ITGB8, NBEA, HEATR5A, DSTN, AHDC1, NAP1L5, C5orf22, KLC2, CLIC3, PDE4D,
EMC9, TTC28, THTPA, PRSS23, KRT7, DDX10, LRRK1, CRKL, MAPK1, KDM6A, ACAT1, CDR2L, BAD, ARK2N, HPGD, CWF19L2, SIX5, ARHGAP21, TBX3, TRIM16, VPS26A, FAAP100, LYST, MAPK8IP3, CRTC3,
FBXO11, TTC9C, DROSHA, CUL5, CUEDC1, ATM, C2orf76, DTD2, SPECC1L, CD109, FBXL8, RBKS, TRERF1, NARS1, EPB41L1, TPCN1, PPIH, STK25, GTF2IRD1, EPC1, TMSB4X, CFL2, BIRC2, MICAL3, ALKBH8,
FAM120C, CSNK2A1, STARD13, PPIE, PHLDB2, ANKRD35, LIMCH1, BCOR, CTPS1, RNF7, HEXIM2, CLK2, HDDC3, FOXJ3, SIK2, CORO1B, AP4S1, FAM168A, FBXW11, TXNL1, ERI3, NDEL1, MACF1, OTUD7B, S100P,
MVP, TMEM102, AP4M1, IRS1, NCAPH2, CD99L2, TARS1, S100A11, POLI, MAGEA1, GSTP1, PTPRF, TUFT1, LARP6, AFAP1L2, WWC3, ZBTB35, CTTN, NNMT, SSH3, YAP1, TBP, KRT18, DDT, MANSC1,
TJP3, KLHL22, KBTBD4, PPCS, AKR1B1, BARD1, MYO5C, ZNF579, MKRN1, ARNT, ICA1, DTX2, IFT81, UBE2L3, ANXA4, ANKFY1, ERF, DAPK1, CCDC8, LAMA5, FKBPL, MAGEA4, TTC4, CCS, DCAF6,
KCTD14, CALB2, PCGF5, RCCD1, SYNPO, ERC1, MZT1, GON4L, REST, TTC21B, PLIN3, MSI2, SUSD2, IFT140, SCAND1, ALDH3B1, UBOX5, SCEL, MAPDA, AASDHPPT, IMPACT, LMTK2, PAIP1, NBEAL1, NSFL1C,
TAX1BP3, ARHGAP39, ANKMY2, GOLGA1, SUB1, PFKFB2, GSTM4, PHF12, FCER1G, PLXNA2, HSPA2, S100A6, PDAP1, RANBP10, RDX, HS2ST1, TSPYL5, ARHGEF17, TNS3, EIF2S3, FEZ2, RASSF7, CSPP1, HDGF, CASZ1,
IFT20, CHKA
